malate dehydrogenase (decarboxylating) (NADP+) activity
Pseudomonas aeruginosa PAO1, Gene Ontology annotations

Catalysis of the reaction: (S)-malate + NADP+ = pyruvate + CO2 + NADPH.

Identifier: GO:0004473
Parent terms: is a malic enzyme activity; is a oxidoreductase activity, acting on the CH-OH group of donors, NAD or NADP as acceptor
Aspect: molecular function
Evidence codes: IBA biological aspect of ancestor; IEA electronic annotation

Genes annotated directly (1):
- PA5046 (malic enzyme): enables, IEA; IBA
